Organism: Homo sapiens
Source: miEAA, NPInter mature

microRNAs (12):
- hsa-miR-1197
- hsa-miR-1224-3p
- hsa-miR-181b-3p
- hsa-miR-25-3p
- hsa-miR-28-3p
- hsa-miR-3139
- hsa-miR-3184-3p
- hsa-miR-329-3p
- hsa-miR-362-5p
- hsa-miR-423-5p
- hsa-miR-668-3p
- hsa-miR-708-3p

microRNA set: TMEM18
